inherited blood coagulation disease
Homo sapiens, Harmonizome dataset DISEASES Curated Gene-Disease Association Evidence Scores

Set type: disease
Association: gene-disease associations by integrating evidence from manual literature curation
Measurement: association by literature curation

Genes (10):
- F5 (coagulation factor V)
- FGA (fibrinogen alpha chain)
- FGB (fibrinogen beta chain)
- FGG (fibrinogen gamma chain)
- GP1BA (glycoprotein Ib platelet subunit alpha)
- GP1BB (glycoprotein Ib platelet subunit beta)
- GP9 (glycoprotein IX platelet)
- PROC (protein C, inactivator of coagulation factors Va and VIIIa)
- SERPINC1 (serpin family C member 1)
- VWF (von Willebrand factor)
